Organism: Homo sapiens
Source: ChEA3 tissue library, other lower GI
Content: genes co-expressed with the factor in samples of this tissue

Co-expressed genes (300):
HTR2C, OTX2, CTRB2, CLPS, SLC39A12, SYCN, DLK1, CTRB1, CEL, GRM8, MFRP, KRT8P10, F5, SLC13A4, KIRREL2, RP11-810O3.2, CELA3A, TTR, PRSS3P2, CPA2, UTS2R, PRSS1, IRS4, BARHL2, ATP4B,
CPA1, CELA2B, AIFM3, CCKAR, AC000077.2, RPSAP23, NCAN, RP11-96L14.8, CTD-2501O3.2, RP11-166J22.1, CLIC6, PRSS3P3, RPSAP28, AMY2B, NDUFB9P2, COL9A1, CELA3B, PNLIPRP1, AC099535.4, RP11-543E8.2, RP5-837J1.1, RP11-329A14.2, PLA2G1B, AC114755.4, PAX3,
RPL7P5, NECAP1P1, BSX, AHCYP8, RPL36AP6, NUCLEOLINP2, RP4-803A2.1, RAX, COL9A3, BIRC8, NEUROG1, EEF1A1P15, RP11-28P17.3, RPS15AP25, ATP5MC2P1, AC017079.3, RPS15AP9, PA2G4P1, MTHFD2P5, CABP2, RP6-29D12.3, LIPF, AC006445.6, WIF1, RPLP0P11,
PRSS3P5, PRSS3P4, THAP12P6, RPS7P6, DPP3P1, RPS23P7, RP11-147K6.2, FLT1P1, SAR1AP1, BTBD17, RP11-476I15.6, CTRL, CTA-714B7.4, ZIC1, RP11-429H5.1, BTF3L4P3, CELA1, RP3-406A7.1, MRPL2P1, ZIC4, RP11-92C4.4, AMH, RP11-313E4.1, CCT4P1, RPSAP31,
RP11-286H14.4, RP11-334L9.1, RP11-467N20.7, AC108039.1, PNLIP, COL8A2, AHCYP5, RP5-1108M17.5, RPL17P51, AHCYP7, RPL10L, PRSS3P1, MT1P3, RP11-716A19.3, RP11-958J22.2, RP11-109P14.8, SNRPGP8, RAD23BP2, RP11-759L5.2, RHOXF1P3, ALDH7A1P3, ZIC2, EEF1A1P10, CFL1P4, BTF3P9,
EEF1A1P27, CCNQP3, ASS1P6, HLA-DRB8, RP11-77P16.1, CTC-398G3.2, RAB1C, PCDHGB6, HINT1P2, FZD8, ARL2BPP2, COL9A2, FOXO6, RP11-396C23.3, GRIK5, RP1-203P18.1, CTD-2643K12.1, COL2A1, RP11-355K23B.1, PNKDP1, COL4A6, RP11-629O4.1, RP11-753E22.2, BARX1, HNRNPA3P16,
AC021021.1, CUX2, BPIFB3, SLC22A17, SLC25A5P8, RPL7AP38, RP11-39C10.1, CLDN19, RP13-75G22.1, MSNP1, RP11-204K16.1, RP11-361A23.3, RP11-241F15.9, PHF2P2, LA16C-3G11.7, RP11-481K9.4, GNAI2P1, RP11-672L10.5, SNRPCP8, C1DP2, IGLON5, CHCHD3P1, GFAP, RP11-107C16.2, RP11-347C18.1,
PCP4, RP11-343B5.1, VDAC1P10, AC009502.1, EEF1B2P2, HSPA8P7, GUCA1C, PPIL1P1, FXYD6P1, RP5-836E8.1, RP11-322A17.1, RP11-417L14.1, LCN9, RP11-451J24.1, RP11-305L7.5, AC234582.1, RP11-543B16.2, RP11-815J4.5, NFIX, COPS5P1, SHC1P1, PABPC1P10, PRDM16, PRR9, RP11-615I2.3,
DRD5P2, GFRA3, NTN1, RPL4P4, KCNF1, RP11-524L6.2, RPL17P20, RP3-426I6.2, SDC4P, BMI1P1, PLPPR3, TRPM3, SLC4A10, API5P1, CRB2, AHCYP2, CLIC1P1, CLDN18, ECRG4, HPRT1P2, SLC5A5, FTH1P5, PDIA2, CASR, HNRNPCP10,
ABCF2P1, PSCA, TRIL, PES1P2, MN1, EIF2S2P3, HMGB1P12, PRKAR1AP1, AC005014.5, COLEC12, ATP2B3, WASF4P, CTB-60B18.23, RP11-388B24.4, PSAT1P2, RPS8P3, EEF1A1P12, RP11-350D17.3, DACT1, TUBB8P6, RAP1BP1, SFRP2, KRT18P43, ELN, EIF5P1,
HNRNPH1P3, ATP5F1BP1, ZFPM1, CTD-2122P11.1, AC006026.9, ATP5F1AP8, RP11-555H23.1, SLC17A6, CCDC140, PRR35, MT1XP1, RP11-136G2.1, RP11-571E6.1, SSXP10, MTHFD2P7, RP11-96C23.12, BRWD1P1, RP11-129H15.4, NUTM2F, MRM3P2, RP11-342M1.7, CTD-2620I22.2, NACA3P, COX5BP1, LMX1A,
AC009263.2, CYCSP42, BAHCC1, GKN1, TUBB4BP7, RHBDF1P1, RP11-395B20.2, ATP1A2, PCSK1N, IMPDH1P4, ATP5PBP7, SOX3, ZIC5, SBF1P1, DPP3P2, PARP1P1, GDF10, RP4-655L22.4, LTBP3, PAICSP2, FNDC1, LRRN2, RPSAP25, ST13P18, EMILIN1

Transcription factor: PTF1A (pancreas associated transcription factor 1a)
